Organism: Mus musculus
Source: miEAA, GO Annotations indirect mature

microRNAs (8):
- mmu-miR-466k
- mmu-miR-466d-5p
- mmu-miR-335-3p
- mmu-miR-199a-3p
- mmu-miR-124-3p
- mmu-miR-466l-5p
- mmu-miR-466i-5p
- mmu-miR-199b-3p

microRNA set: dihydrofolate reductase activity (GO:0004146)
